# congenital myasthenic syndrome 13

Organism: Drosophila melanogaster
Source: Alliance of Genome Resources disease annotations
Evidence codes: IEA electronic annotation

A congenital myasthenic syndrome characterized by autosomal recessive inheritance of proximal muscle weakness, decremental response to repeated nerve stimulation in EMG studies, and favorable response to acetylcholinesterase inhibitors that has material basis in compound heterozygous mutation in the DPAGT1 gene on chromosome 11q23.

Associated genes (1):
- Alg7 (Alg7 dolichyl-phosphate N-acetylglucosaminephosphotransferase): implicated via orthology, IEA based on DPAGT1 (Hsa)

Identifier: DOID:0110676
Synonyms: CMS13; CMSTA2; congenital myasthenic syndrome 13 with tubular aggregates; congenital myasthenic syndrome with tubular aggregates 2
Parent terms: is a autosomal recessive disease; is a congenital myasthenic syndrome
